Organism: Canis lupus familiaris
Source: Gene Ontology annotations
Aspect: biological process
Evidence codes: IEA electronic annotation; ISS sequence or structural similarity

Genes annotated directly (2):
- GRP (gastrin releasing peptide): involved in, ISS; IEA
- NMBR (neuromedin B receptor): involved in, IEA

GO term: positive regulation of respiratory gaseous exchange
Any process that activates or increases the frequency, rate or extent of respiratory gaseous exchange.
Identifier: GO:1903942
Synonyms: up regulation of respiratory gaseous exchange; up-regulation of respiratory gaseous exchange; upregulation of respiratory gaseous exchange
Parent terms: is a regulation of respiratory gaseous exchange; is a positive regulation of multicellular organismal process
Regulates: positively regulates respiratory gaseous exchange by respiratory system
